GCM1 (Homo sapiens): relations recorded in MSigDB transcription factor motif sets

GCM1 controls expression of ADD3; ADGRB3; ADRA1B; AMPD2; ANGPTL1; ANKRD1; ANKRD11; ANKRD17; APLP2; ARID1A; ARMCX3; B3GALT2; BAHD1; BARHL1; BCAM; BDNF; BLVRB; BMI1; BRMS1L; BTBD9; C20orf203; C6orf62; CACNA1G; CADM2; CAST.
GCM1 controls expression of CATSPER3; CCN1; CCNT2; CDKN2C; CELF6; CERS1; CHAT; CHD5; CHRFAM7A; CHST11; CNBP; CNNM2; COL25A1; COL2A1; COLQ; CORO6; CRYBG2; CSRNP2; CX3CL1; DAAM1; DCANP1; DCT; DCUN1D3; DENND6A; DERL3.
GCM1 controls expression of DIS3L2; DLL4; DNAJB5; DOK1; DUSP5; E2F3; EFEMP2; EIF1; ELL2; ELMO3; EMX2; ENHO; EPB41L4B; EPHA2; ETS2; EXT1; FAM222B; FAM78A; FBXO9; FCHSD2; FGF11; FNDC7; FOXP4; GAP43; GATA6.
GCM1 controls expression of GDF1; GJD2; GLRA1; GNAO1; GNAS; GNL3LP1; GPR3; GRB7; GRIA1; H3-3B; HAPSTR1; HCST; HEY1; HFM1; HOXD4; HSD3B7; HTR2C; IGF1R; ILDR2; JADE1; JOSD2; KAT5; KAT7; KCNB1; KCNC3.
GCM1 controls expression of KCNH6; KCNJ1; KCNJ13; KDM3B; KLF12; KLF5; KNTC1; KPNA1; KTN1; L3MBTL1; LGI1; LHX6; LIN54; LOXL3; LPCAT3; LRRFIP1; LRRTM1; LTB4R; MAGED1; MAGI1; MAP4K3; MBNL1; MFAP5; MIR9-1HG; MITF.
GCM1 controls expression of MKRN4P; MLLT3; MMP9; MNT; MORF4; MSANTD2; MYOT; NCOA6; NEUROD1; NFKBID; NIPAL3; NIPBL; NLGN3; NLK; NOL4; NR2E1; NRG2; NTRK1; NTRK2; NUDCD1; OLIG3; OR2K2; OVOL2; PALS2; PANK1.
GCM1 controls expression of PCBP2; PCBP4; PCYT2; PDGFB; PIEZO1; PITX3; PLAGL2; PLD1; PNOC; POFUT1; POLD4; PPARGC1B; PPP1R9B; PPP2R5B; PRDM1; PSD; PSMD12; PTCHD1; PTPRJ; PTRH2; PURA; RASGEF1B; RASGRF1; RBM47; RBM5.
GCM1 controls expression of RBMS1; RBPJ; RELA; REPS1; RIMKLA; RSRC2; SCMH1; SCML1; SELENOI; SEMA3D; SESN3; SIX1; SLC12A4; SLC30A2; SLC44A1; SLC6A12; SLC6A13; SLITRK5; SMAD6; SMARCD2; SORBS2; SPEG; SPOP; SPTBN4; SRPK2.
GCM1 controls expression of SRSF2; STAG2; STC1; TAF5; TAOK1; TBCC; TBL1X; TCF7L1; TGFB3; THRA; TLCD4; TLNRD1; TMEM25; TNNT2; TPI1; TPM2; TRAF4; TRAIP; TRIM8; TSC22D1; TTPAL; UBE2D3; UHRF2; USP9X; VAX1.
GCM1 controls expression of VCAN; VMP1; VWF; WNT10B; WNT5A; WWC1; XRCC1; YTHDF2; ZHX2; ZNF32; ZNF362.
GCM1 has its expression controlled by AR; ESR1; NF1; POU2F1; POU3F2.